# ZNF668 (zinc finger protein 668)

Organism: Homo sapiens
Source: ChEA3 tissue library, upper GI
Content: genes co-expressed with the factor in samples of this tissue

Co-expressed genes (300):
EEF1A1P17, GJC2, RP11-290L7.3, RP11-550F7.1, KRT8P33, SPR, PPIAP13, RP11-466F5.9, PEDS1-UBE2V1, RP11-508N12.3, PWP2, Z83313.1, USP9YP12, RPL17P3, AC011742.5, RPL30P14, RPL30P3, RP11-45P15.2, RPS3AP23, SNRPD2P1, RPL14P3, USP5, METTL24, HMGB1P10, RP11-6K23.1,
SLC20A2, TAP2, ICE1, AURKC, LL0XNC01-116E7.5, RPL7P58, ZNF469, ZNF646, AC005019.2, RPS15AP17, AEN, CTC-209L16.1, FLII, NT5C3AP1, IFITM9P, TGIF2-RAB5IF, C18orf63, USB1, MICALL1, RP11-115L11.1, RP11-144L1.8, FBXL14, EPHB4, RPL7AP33, RP11-468H14.1,
SMS, RP11-343C2.11, AC005534.6, KLHL25, CTAGE7P, RP11-681N23.1, DLST, MED24, RPSAP27, LRPPRC, RPL12P27, RP1-138B7.4, NDOR1, ABTB2, SETP20, BCL7B, RPSAP10, HRCT1, EIF3C, YWHAZP3, RAB35, ADAMTS15, SH3BP4, PYCR3, HNRNPA1P21,
RPSAP47, CRLF1, PPP1CA, RP11-849F2.10, VPS26B, ZNF768, PNPLA6, USP9YP30, EEF1B2P4, PITRM1, SLC25A10, MTSS2, RNF40, ARHGDIA, NUDT18, ITGA3, USP44, FSCN1, CTC-512J14.1, TICRR, PSMC1P3, EIF4A1, PKN3, ZDHHC16, AP000619.5,
RP11-190G13.4, RP11-452G18.2, RP11-320L11.2, ARHGEF18, MEMO1P1, PLXNA1, RP11-122G18.7, CNOT6LP1, RP11-544O24.2, PRDM4, FAM222A, RP4-700A9.1, ICMT, PGAM4, EIF4G1, SACK1H, RANGAP1, IRAK1, TXNP3, ACTN1, MBD1, GLP2R, RAPGEF1, PPIF, RAB43P1,
NXPH3, AHCTF1, TKT, DDX12P, FBXW5, TRPC4AP, RGS20, ALDOA, EIF4G2, CTD-2192J16.24, AC104308.2, TEX29, MAT2A, DHX38, PCDHGC5, RPS7P8, GYS1, CCDC71, RP11-22B23.1, HSPA9P1, EIF3FP3, IFRD2, RORC, RP11-471B18.1, RP11-7D5.2,
RAB11FIP5, FAM53A, UBQLN1, XTBD1, BCAP31, RP4-633I8.3, RP13-585F24.1, ZNF296, RP11-175P13.3, HOXD9, RP11-274E7.2, LAMP1, HOXC9, RP11-500M8.7, RP11-277B15.1, SPHK1, EEF1A1P8, RP11-64B16.2, PMPCA, TTLL12, CAPN1, ADRA2B, FASN, YWHAG, CCAR2,
ENTPD6, CTAGE9, CCT7, P4HB, HECTD3, SUPT5H, EIF3B, ULBP3, TNFRSF12A, DNAJC19P9, SBK3, RP4-641G12.4, NDC1, COLGALT1, PITPNM2, ZNFX1, GPC1, SLC38A12, CYP51A1, SHOX2, ASIP, SCYL1, FKBP4P6, TMPPE, AP000654.5,
PISD, ANKRD52, ARPP19, CAPRIN1, TAOK2, ACTN4, TMEM248, NAA50, LARGE2, SLC39A14, WDR76, SPINDOC, ITGB4, POC5, EIF4H, KLRG2, PLCB3, DYNLL1P3, FCMR, IRX4, MYH9, SENP3, DKK1, PRNP, POM121,
RP5-972B16.2, BANF1P3, YME1L1P1, UGT1A3, G6PD, RP5-1119A7.11, BDH2P1, RP11-261C10.8, ARHGAP23, RP11-361M10.3, TRIM63, VPS18, LMNB2, BNC1, NRROS, MSN, RP11-348H3.5, LAMA5, MARS2, CCT5, DENND1C, MOCOS, PRAG1, TAGLN2, ITGB5,
GATA5, BCL2L13, GBX2, RP11-262H14.5, RP11-429A20.2, IGHV3-13, RP11-972K6.1, NOP2, HSPA9, PNRC2P1, TSSK5P, RP11-278L15.6, PPP4C, NAP1L4P3, ZNRF3, EPB41L1, SMAD3, POLR2A, AMOTL2, CDH3, NEK4, RP11-534L20.4, TOR4A, RP11-1267H10.2, VASP,
LRCH4, LMNA, TPD52L2, TUBB8P6, JAG1, SPATA25, PDIA3, FASTKD5, PROX2, MAPKAPK2, RPS6KA4, CELSR2, RPL17P1, KCTD4, MAFK, IGFBP6, VCP, SYT13, FZD9, RP11-1217F2.9, UBE3C, CENPA, CAP1, RAB5CP1, PCSK9
